Pathway: Metal sequestration by antimicrobial proteins
Species: Rattus norvegicus
Database: Reactome, Enrichment Map gene sets
Identifier: R-RNO-6799990.1
Note: members projected from human orthologs

Genes (4):
Ltf S100a8 Lcn2 S100a9
